Organism: Homo sapiens
Source: Enrichr library GO Biological Process 2026
Set type: genes annotated to a Gene Ontology biological process
Resource: http://www.geneontology.org/

Genes (53):
QTMAN SARS1 AARS1 HSD17B10 TSLIG3B ELP5 QNG1 TRNT1 PUS3 TRDMT1 PTCD1 ELAC2 NSUN2 RTRAF METTL6 TRUB1 TRMT1L ELAC1 CLP1 THG1L TSLIG2 POP7 FARS2 DTWD1 WDR4
TSLIG3A SSB RTCB TRMT61B KARS1 FTSJ1 RPP21 METTL1 TRIT1 TSEN54 RPP30 NSUN6 THUMPD1 TSEN2 LCMT2 TRMT9B TRMT10C ANKRD16 TSLIG1 OSGEP POP1 METTL2A TRMT1 QTGAL ADAT1
TRPT1 DTWD2 DDX1

Gene set: TRNA Processing (GO:0008033)
